Organism: Mus musculus
Source: miEAA, miRTarBase mature

microRNAs (6):
mmu-miR-362-3p, mmu-miR-466o-3p, mmu-miR-466i-3p, mmu-miR-466m-3p, mmu-miR-329-3p, mmu-miR-466f-3p

microRNA set: Kctd11
